Set: PMC3776465 F2
Species: Homo sapiens
Database: Enrichr library PFOCR Pathways 2023
Study: PMC3776465
Set type: genes read from a pathway figure of a published paper
Resource: https://pfocr.wikipathways.org/

Genes (10):
CCBE1, FLT4, FOXC2, GATA2, GJC2, KIF11, PROX1, PTPN14, SOX18, VEGFC
